Organism: Mus musculus
Source: Alliance of Genome Resources curated wild-type expression
Aspect: anatomical structure

Genes expressed here (9):
- Bcl11b (B cell leukemia/lymphoma 11B): (TS28, immunohistochemistry) PMID:27287879; (TS24, immunohistochemistry) PMID:27287879; 1 more
- Eya2 (EYA transcriptional coactivator and phosphatase 2): (TS28, knock-in reporter) PMID:37181748; (TS24, knock-in reporter) PMID:37181748; 1 more
- Mirc35hg (microRNA cluster 35, host gene): (TS28, knock-in reporter) PMID:23341629
- Pkd1l3 (polycystic kidney disease 1 like 3): (TS28, RNA in situ) PMID:16805797
- Six1 (sine oculis-related homeobox 1): (TS26, immunohistochemistry) PMID:37181748
- Six4 (sine oculis-related homeobox 4): (TS26, RNA in situ) PMID:21978088
- Sox2 (SRY (sex determining region Y)-box 2): (TS28, knock-in reporter) PMID:17015430; (TS25, knock-in reporter) PMID:17015430; 1 more
- Tas2r131 (taste receptor, type 2, member 131): (TS28, RT-PCR) PMID:26377344
- Tubb3 (tubulin, beta 3 class III): (TS23, immunohistochemistry) PMID:37181748; (TS26, immunohistochemistry) PMID:37181748

Structure: foliate papillae
Identifier: EMAPA:32788
Parent terms: is a tongue papillae; part of tongue epithelium
